Organism: Drosophila melanogaster
Source: Gene Ontology annotations
Aspect: biological process
Further genes annotated only to more specific terms: 543
Evidence codes: IDA direct assay; IEA electronic annotation; IGI genetic interaction; IMP mutant phenotype; ISS sequence or structural similarity; TAS traceable author statement

Genes annotated directly (37):
- Caf1-180 (Chromatin assembly factor 1, p180 subunit): involved in, IMP PMID:19066929
- csw (corkscrew): involved in, IMP PMID:8948575
- Invadolysin (invadolysin): involved in, IMP PMID:15557119
- Ipk2 (Inositol phosphate kinase 2): involved in, IMP PMID:26647185
- ap (apterous): involved in, IEA
- dpp (decapentaplegic): involved in, IMP PMID:11136981
- Idgf5: involved in, IDA PMID:9847235
- Idgf2: involved in, IDA PMID:9847235
- sav (salvador): involved in, IMP PMID:12421711
- Nos (Nitric oxide synthase): involved in, TAS PMID:10556972
- pico (pico): involved in, IMP PMID:19000833
- Septin2 (Septin 2): involved in, IGI with Septin5 PMID:24433211
- mei-41 (meiotic 41): involved in, TAS PMID:11063934
- mus304 (mutagen-sensitive 304): involved in, TAS PMID:11063934
- lace (lace): involved in, IMP PMID:10490662
- Idgf3: involved in, IDA PMID:9847235
- Fas2 (Fasciclin 2): involved in, IMP PMID:35666718; IMP PMID:39705210
- E2f2 (E2F transcription factor 2): involved in, TAS PMID:14616073
- Idgf4: involved in, IDA PMID:9847235
- wg (wingless): involved in, IMP PMID:16236766
- sktl (skittles): involved in, IMP PMID:9832529
- hyd (hyperplastic discs): involved in, IMP PMID:402295
- CG33543 (uncharacterized protein): involved in, IMP PMID:39705210
- lama (lamina ancestor): involved in, IMP PMID:16077094
- Idgf6: involved in, ISS
- wts (warts): involved in, IEA
- Awh (Arrowhead): involved in, IMP PMID:9331336; IEA
- Egfr (Epidermal growth factor receptor): involved in, IMP PMID:10934021
- fipi (factor of interpulse interval): involved in, IMP PMID:39705210
- Fkbp14 (FK506-binding protein 14): involved in, IMP PMID:23318643
- ash2 (absent, small, or homeotic discs 2): involved in, TAS PMID:12626737
- trc (tricornered): involved in, IEA
- B4 (B4): involved in, IMP PMID:9491068
- Idgf1: involved in, IDA PMID:9847235
- ppan (peter pan): involved in, IMP PMID:10359593
- Septin5 (Septin 5): involved in, IGI with Septin2 PMID:24433211
- ida (imaginal discs arrested): involved in, IMP PMID:11870214

GO term: imaginal disc development
The process whose specific outcome is the progression of the imaginal disc over time, from its formation to the metamorphosis to form adult structures. Imaginal discs are epithelial infoldings in the larvae of holometabolous insects that develop into adult structures (legs, antennae, wings, etc.).
Identifier: GO:0007444
Parent terms: is a animal organ development
Child terms with annotated genes: determination of imaginal disc primordium (11); imaginal disc growth (14); imaginal disc pattern formation (113); imaginal disc morphogenesis (415); clypeo-labral disc development (6); eye-antennal disc development (65); genital disc development (50); haltere disc development (14); labial disc development (4); leg disc development (96); wing disc development (397)
